Organism: Homo sapiens
Source: Alliance of Genome Resources disease annotations
Evidence codes: IEA electronic annotation

Associated genes (1):
- SHOC2 (SHOC2 leucine rich repeat scaffold protein): implicated via orthology, IEA based on shoc2 (Dre)

Further genes annotated to more specific terms (1):
PPP1CB

Disease: Noonan syndrome-like disorder with loose anagen hair
A RASopathy that is characterized by macrocephaly, high forehead, wide-set eyes or hypertelorism, palpebral ptosis, and low-set and posteriorly rotated ears, pluckable, sparse, thin and slow-growing hair, frequent congenital heart defects, darkly pigmented skin with eczema or ichthyosis, short stature and developmental delay.
Identifier: DOID:0080691
Synonyms: Noonan-like syndrome with loose anagen hair
Parent terms: is a RASopathy; is a loose anagen hair syndrome; is a Noonan Like Syndrome
Child terms with annotated genes: Noonan syndrome-like disorder with loose anagen hair 1 (1); Noonan syndrome-like disorder with loose anagen hair 2 (1)
